Hepatic necrosis
Homo sapiens, Human Phenotype Ontology gene annotations

The presence of cell death (necrosis) affecting the liver.

Identifier: HP:0002605
Parent terms: is a Abnormal liver morphology
Child terms with annotated genes: Hepatocellular necrosis (3); Hepatic periportal necrosis (3)

Genes with this phenotype in their diseases (7):
- CTNNB1 (catenin beta 1): Pediatric hepatocellular carcinoma (ORPHA:33402, frequent)
- HADH (hydroxyacyl-CoA dehydrogenase): 3-hydroxyacyl-CoA dehydrogenase deficiency (OMIM:231530); Hyperinsulinism due to short chain 3-hydroxylacyl-CoA dehydrogenase deficiency (ORPHA:71212, very rare)
- MET (MET proto-oncogene, receptor tyrosine kinase): Pediatric hepatocellular carcinoma (ORPHA:33402, frequent)
- SDHD (succinate dehydrogenase complex subunit D): Carcinoid syndrome (ORPHA:100093, very rare)
- TERC (telomerase RNA component): dyskeratosis congenita, autosomal dominant 1 (OMIM:127550, 1/12)
- TERT (telomerase reverse transcriptase): dyskeratosis congenita, autosomal dominant 1 (OMIM:127550, 1/12)
- TINF2 (TERF1 interacting nuclear factor 2): dyskeratosis congenita, autosomal dominant 1 (OMIM:127550, 1/12)

Further genes annotated to more specific terms (6):
ACADVL, DGUOK, ETFA, ETFB, ETFDH, MPV17
